GB1 CENTRAL NERVOUS SYSTEM
Homo sapiens, Enrichr library Cancer Cell Line Encyclopedia

Set type: genes highly expressed in a cancer cell line relative to other lines
Resource: https://portals.broadinstitute.org/ccle/home

Genes (129):
- LOC100131434
- RYR3 (ryanodine receptor 3)
- LINC02078 (long independently transcribed non-coding RNA 2078)
- NALF2 (NALCN channel auxiliary factor 2)
- NR2E1 (nuclear receptor subfamily 2 group E member 1)
- NTRK3 (neurotrophic receptor tyrosine kinase 3)
- IL11 (interleukin 11)
- PLCB1 (phospholipase C beta 1)
- CALCR (calcitonin receptor)
- ANKS1B (ankyrin repeat and sterile alpha motif domain containing 1B)
- CNR1 (cannabinoid receptor 1)
- STAMBP (STAM binding protein)
- LMNB2 (lamin B2)
- RYR2 (ryanodine receptor 2)
- TMEM221 (transmembrane protein 221)
- IMPG1 (interphotoreceptor matrix proteoglycan 1)
- CCL26 (C-C motif chemokine ligand 26)
- ZNF365 (zinc finger protein 365)
- PLD5 (phospholipase D family member 5)
- DRD2 (dopamine receptor D2)
- LOC401317
- POU3F4 (POU class 3 homeobox 4)
- PIPOX (pipecolic acid and sarcosine oxidase)
- LZTS1 (leucine zipper tumor suppressor 1)
- CDH10 (cadherin 10)
- GSX2 (GS homeobox 2)
- NHLRC2 (NHL repeat containing 2)
- A4GALT (alpha 1,4-galactosyltransferase (P1PK blood group))
- SCUBE3 (signal peptide, CUB domain and EGF like domain containing 3)
- CYP17A1 (cytochrome P450 family 17 subfamily A member 1)
- LOC100505547
- FGFRL1 (fibroblast growth factor receptor like 1)
- ONECUT1 (one cut homeobox 1)
- LRRC2 (leucine rich repeat containing 2)
- ARHGEF4 (Rho guanine nucleotide exchange factor 4)
- GPN1 (GPN-loop GTPase 1)
- SLC12A5 (solute carrier family 12 member 5)
- SMIM11 (small integral membrane protein 11)
- PDZRN3 (PDZ domain containing ring finger 3)
- DMRTA2 (DMRT like family A2)
- LOC100507466
- VXN (vexin)
- HES7 (hes family bHLH transcription factor 7)
- DIABLO (diablo IAP-binding mitochondrial protein)
- SHANK2-AS3 (SHANK2 antisense RNA 3)
- SOX3 (SRY-box transcription factor 3)
- GLI1 (GLI family zinc finger 1)
- DEUP1 (deuterosome assembly protein 1)
- MOV10L1 (Mov10 like RNA helicase 1)
- PRPF4 (pre-mRNA splicing tri-snRNP complex factor PRPF4)
- CYP26B1 (cytochrome P450 family 26 subfamily B member 1)
- NTN1 (netrin 1)
- CCDC152 (coiled-coil domain containing 152)
- SPAG17 (sperm associated antigen 17)
- ZNF536 (zinc finger protein 536)
- RP9P (RP9 pseudogene)
- PLEKHS1 (pleckstrin homology domain containing S1)
- ODAD2 (outer dynein arm docking complex subunit 2)
- VAT1L (vesicle amine transport 1 like)
- MEOX1 (mesenchyme homeobox 1)
- FLG (filaggrin)
- JPH2 (junctophilin 2)
- TLL2 (tolloid like 2)
- TACR1 (tachykinin receptor 1)
- NF2 (NF2, moesin-ezrin-radixin like (MERLIN) tumor suppressor)
- TMCC2 (transmembrane and coiled-coil domain family 2)
- NCOA5 (nuclear receptor coactivator 5)
- FAT3 (FAT atypical cadherin 3)
- HAP1 (huntingtin associated protein 1)
- COL11A1 (collagen type XI alpha 1 chain)
- WSCD1 (WSC domain sialate O sulfotransferase 1)
- TOM1L2 (target of myb1 like 2 membrane trafficking protein)
- HOXB8 (homeobox B8)
- KCNH5 (potassium voltage-gated channel subfamily H member 5)
- TLR4 (toll like receptor 4)
- MYLK2 (myosin light chain kinase 2)
- EPHA3 (EPH receptor A3)
- NGFR (nerve growth factor receptor)
- CFAP53 (cilia and flagella associated protein 53)
- NHERF2 (NHERF family PDZ scaffold protein 2)
- RPRM (reprimo, TP53 dependent G2 arrest mediator homolog)
- FZR1 (fizzy and cell division cycle 20 related 1)
- LOC100129196
- MFAP5 (microfibril associated protein 5)
- TCEAL7 (transcription elongation factor A like 7)
- PDGFRA (platelet derived growth factor receptor alpha)
- LOC100506059
- DTX3 (deltex E3 ubiquitin ligase 3)
- MAMDC2 (MAM domain containing 2)
- MIR1915HG (MIR1915 host gene)
- GFER (growth factor, augmenter of liver regeneration)
- PTGES3 (prostaglandin E synthase 3)
- ADRA1B (adrenoceptor alpha 1B)
- CYTH3 (cytohesin 3)
- CLSPN (claspin)
- CFAP95 (cilia and flagella associated protein 95)
- NCAPH2 (non-SMC condensin II complex subunit H2)
- GPM6B (glycoprotein M6B)
- NKX2-8 (NK2 homeobox 8)
- PRSS35 (serine protease 35)
- SEMA6B (semaphorin 6B)
- EN1 (engrailed homeobox 1)
- ANO8 (anoctamin 8)
- XAB2 (XPA binding protein 2)
- DIRAS3 (DIRAS family GTPase 3)
- IQGAP3 (IQ motif containing GTPase activating protein 3)
- GPC4 (glypican 4)
- KLHDC8A (kelch domain containing 8A)
- DCTN2 (dynactin subunit 2)
- TBX15 (T-box transcription factor 15)
- RTL3 (retrotransposon Gag like 3)
- GAP43 (growth associated protein 43)
- GDF2 (growth differentiation factor 2)
- BRSK1 (BR serine/threonine kinase 1)
- RHOJ (ras homolog family member J)
- LOC100507221 (uncharacterized LOC100507221)
- C7orf57 (chromosome 7 open reading frame 57)
- PCDH17 (protocadherin 17)
- FRMD5 (FERM domain containing 5)
- S1PR1 (sphingosine-1-phosphate receptor 1)
- HRCT1 (histidine rich carboxyl terminus 1)
- CPA6 (carboxypeptidase A6)
- TMEM100 (transmembrane protein 100)
- HCN2 (hyperpolarization activated cyclic nucleotide gated potassium and sodium channel 2)
- LOC100130502
- MGAT5B (alpha-1,6-mannosylglycoprotein 6-beta-N-acetylglucosaminyltransferase B)
- LIX1 (limb and CNS expressed 1)
- PKMYT1 (protein kinase, membrane associated tyrosine/threonine 1)
- ADGRV1 (adhesion G protein-coupled receptor V1)
